Organism: Homo sapiens
Source: Enrichr library ARCHS4 TFs Coexp
Set type: genes whose expression correlates most with the named gene across public RNA-seq samples
Resource: http://amp.pharm.mssm.edu/archs4

Genes (299):
AOX1, RPL3L, TRIM63, GATM, POR, ATP1A2, RHOB, SIK2, CYP8B1, BOK, SYNM, GPT2, AOC3, CPB2, HJV, PGM1, PGLYRP2, ACSM2B, UGT1A4, C1R, CFHR2, SLC38A3, UGT1A3, LMOD2, ABCB11,
MYL2, CFHR3, APOE, PPP1R1A, BAAT, APOF, SERPINA4, NFIX, AMBP, SDS, SLC22A7, C9, AGXT, HPN, SERPINA1, KLKB1, TNS1, CFHR1, CYP2E1, OBSCN, MYH7, TFR2, ITIH4, KLF9, MBL2,
SLC13A5, KNG1, EPHX1, ACSM2A, G6PC1, DUX4L19, PNPLA2, HSPB6, ACTN2, FETUB, HP, SLC2A2, UGT2B4, CTSF, SEMA6C, KBTBD13, ITGA7, HGFAC, LBP, ORM2, GPT, HRC, PON1, TAT, ACSM5,
SHMT1, FTCD, TCAP, CYP2C8, C8B, C6, SLC25A18, HABP2, ADH4, HPX, F11, RP11-154P18.2, RARRES2, ACOX2, FGA, SLC25A47, APOA5, C3P1, UGT2B10, HSD11B1, TDO2, GCKR, PLIN5, ORM1, ANGPTL8,
C10orf71, ABCB4, TCEA3, H6PD, C5, ITIH3, PROZ, ECHDC2, GLS2, GLYCTK, LCAT, MYOM1, RP4-608O15.3, RGN, APCS, F9, ASPG, MTSS2, AZGP1P1, SNTA1, FCN2, CHRD, HSD17B6, CKMT2, C1S,
FHL1, TMT1A, OLIG2, GLYAT, HPR, HYAL1, PFKFB1, ITIH1, SERPINC1, GJB1, NRBP2, IL17D, GLTPD2, SHISA4, KIF1C, KLHL38, C8G, FXYD1, SHC2, OPLAH, HGD, MAOB, ADH1A, CYP4A22, CRYAB,
HRG, TNNC1, AKR1C4, RETSAT, GOT1, THRA, F13B, CFHR4, TMPRSS6, HAO2, ASGR2, SLC27A5, MYOM2, CLUH, RORC, PERM1, UROC1, CYP2C9, H2BC1, ACAA1, SOX8, SPEG, SORBS1, ETNPPL, GPIHBP1,
ADH1B, ACACB, SERPINA6, F2, RBP4, INHBC, F7, BHMT2, ALDH4A1, A1BG, AQP7, SULT2A1, NFIC, APOH, APOC4-APOC2, AC009299.4, GPAM, TMPRSS9, MAT1A, DPYS, ACADVL, C2orf72, MTARC2, UGT2B7, GAMT,
FMO3, APOC4, PROC, OLIG1, RAMP1, MTND4P20, CPN1, DAO, MYL3, CYP4A11, NFE2L1, GPRC5B, HSPB8, MST1, ABCA8, SLCO1B1, CFH, ZCCHC24, TNS2, ANGPTL3, GPD1, HPD, PCK1, TMEM52, FYCO1,
COQ8A, BHMT, LDB3, ATOH8, SERPINF2, ASL, AGT, GNMT, CFHR5, HAAO, TEF, ABCG5, ADSS1, PPARGC1A, ADH1C, ALDH8A1, PAH, ALB, SLC22A1, LDHD, NDRG2, HAO1, AC018442.1, SLC25A4, ECHDC3,
SLC22A10, PLG, SLC26A1, S100A1, DMGDH, ALDH2, PCSK6, CYP2A6, CYP2D6, ZBTB47, F12, ARHGEF10L, STBD1, ARG1, ANG, ACOT12, GCGR, APOC2, FGL1, SLC25A25, MASP2, PC, SERPING1, TM4SF5, RP5-966M1.6,
APOC1, C3, SAA4, ASGR1, ABCG8, LRIG1, DAAM2, SEMA3G, TMEM176A, HHATL, PEBP4, C8A, C4B_2, SYNPO, TRIM54, C4BPA, VTN, GYS2, CPN2, AFM, ADH6, CRY2, MYO18A, MLXIPL

Gene list: KLF15 human tf ARCHS4 coexpression
